Organism: Homo sapiens
Source: Enrichr library Rare Diseases AutoRIF Gene Lists
Set type: genes associated with a disease
Resource: https://amp.pharm.mssm.edu/geneshot/

Genes (26):
- COL9A2 (collagen type IX alpha 2 chain)
- HEYL (hes related family bHLH transcription factor with YRPW motif like)
- RGS10 (regulator of G protein signaling 10)
- RUNX2 (RUNX family transcription factor 2)
- FMOD (fibromodulin)
- MSC (musculin)
- RHOA (ras homolog family member A)
- FRZB (frizzled related protein)
- TGFB3 (transforming growth factor beta 3)
- BMPR1A (bone morphogenetic protein receptor type 1A)
- SSB (small RNA binding exonuclease protection factor La)
- RHO (rhodopsin)
- VIP (vasoactive intestinal peptide)
- FGF2 (fibroblast growth factor 2)
- SOX10 (SRY-box transcription factor 10)
- COL11A1 (collagen type XI alpha 1 chain)
- SOX9 (SRY-box transcription factor 9)
- COL2A1 (collagen type II alpha 1 chain)
- SLC35D1 (solute carrier family 35 member D1)
- COL11A2 (collagen type XI alpha 2 chain)
- CD44 (CD44 molecule (IN blood group))
- TGFB1 (transforming growth factor beta 1)
- SRY (sex determining region Y)
- TAFAZZIN (tafazzin, phospholipid-lysophospholipid transacylase)
- HP (haptoglobin)
- COL9A1 (collagen type IX alpha 1 chain)

Gene list: Fibrochondrogenesis
